Phenotype: abnormal tumor incidence
Species: Mus musculus
Database: Mouse Genome Informatics, Mammalian Phenotype annotations of single-gene genotypes
Description: deviation from the expected number of abnormal growths in a specific population
Identifier: MP:0002019
Synonyms: abnormal tumour incidence
Parent terms: is a abnormal tumor susceptibility
Child terms with annotated genes: increased tumor incidence (529); decreased tumor incidence (136); abnormal incidence of induced tumors (251); abnormal organ/body region tumor incidence (409); embryo tumor (18); abnormal classified tumor incidence (390)
Further genes annotated only to more specific terms: 631

Genes whose perturbation gives this phenotype (7):
- Atm (ataxia telangiectasia mutated): Atm<tm1Awb>/Atm<tm1Awb> PMID:24709420
- Cdkn1a (cyclin dependent kinase inhibitor 1A): Cdkn1a<tm1Led>/Cdkn1a<tm1Led> PMID:14647411
- Cdkn2a (cyclin dependent kinase inhibitor 2A): Cdkn2a<tm1Sxs>/Cdkn2a<tm1Sxs> PMID:19465598
- Kitl (kit ligand): Kitl<Sl>/Kitl<Sl-d> PMID:319242
- Pten (phosphatase and tensin homolog): Pten<tm1.1Hwu>/Pten<+> PMID:16818619; Pten<tm2Hwu>/Pten<+> PMID:16818619; Pten<tm1Hwu>/Pten<+> PMID:16818619
- Trp53 (transformation related protein 53): Trp53<tm1Tyj>/Trp53<+> PMID:16702401; Trp53<tm4Xu>/Trp53<tm4Xu> PMID:17417627; Trp53<tm1Tyj>/Trp53<+> PMID:22896338; 2 more
- Tusc2 (tumor suppressor 2, mitochondrial calcium regulator): Tusc2<tm1Avi>/Tusc2<tm1Avi> PMID:17318811; Tusc2<tm1Avi>/Tusc2<+> PMID:17318811
